Organism: Homo sapiens
Source: Harmonizome
Statements describing functions of genes distilled from biomedical publications

CAV1, CHRNA7, GAS6 (caveolin1enriched)
AQP3, AQP5 (tissueaqp3)
SLC30A4, SLC30A6 (hippocampusparahippocampal)
CDC42, MIR137 (cdc42cdk6)
ATP5F1B, MIR127 (mir1275p)
FMN1, FMN2, SPIRE1, SPIRE2 (formin2)
HIF1A, MAP2, SST (brainstems)
ALCAM, CD44 (affectedcd44)
CD1C, CLEC4C, IL3RA, ITGAX (cd11cbdca1)
CCL27, SELPLG (skinassociated)
BIRC2, CDC42 (cdc42dependentpathway)
CASP8, HIPK2, TNFRSF10B, TP53 (hipk2induced)
BANF1, POLL (helixhairpinhelix)
ACE, CRHR1, FFAR4, MAPKAPK2, SCARB1, TNFSF11 (format)
ITGB1, PTK2, SRC (b1faksrcmediated)
CDK11A, CDK11B, RANBP9, RPS8 (cdk11p46)
CASP8, CIDEC (cidecinduced)
ANGPT1, MIR126, PIK3R2 (mir126mediated)
GC, GLA, GLB1 (galactosidase)
CDKN1A, HDAC4, SP1 (siterich)
ORAI1, STIM2 (stim2mediated)
HABP4, SERBP1 (argininemethylation)
HIP1, HIP1R (hip12)
CYBA, CYBB (membranesecretory)
EGF, LEP, PIK3CG, STAT3, VEGFA (egfresponsive)
ADM, CALCA (oxideguanylyl)
ARMS2, CFH (atrophychoroidal)
HLA-A, HLA-B, HLA-C, HLA-DRB1 (b5802)
CCNE1, CDKN1B (spindlecell)
AKT1, MAPK1, MAPK3, PLD1 (formylpeptides)

Collection: GeneRIF Biological Term Annotations
